# septic arthritis

Organism: Mus musculus
Source: Alliance of Genome Resources disease annotations
Evidence codes: IEA electronic annotation

An arthritis that involves infection by a pathogen located in joint.

Associated genes (2):
- Cd4 (CD4 antigen): implicated via orthology, IEA based on Cd4 (Rno)
- Ccl4 (C-C motif chemokine ligand 4): marker via orthology, IEA based on CCL4 (Hsa)

Further genes annotated to more specific terms (21):
- H2-L (histocompatibility 2, D region locus L)
- H2-M2 (histocompatibility 2, M region locus 2)
- H2-Q6 (histocompatibility 2, Q region locus 6)
- H2-K1 (histocompatibility 2, K1, K region)
- Tap1 (transporter 1, ATP-binding cassette, sub-family B (MDR/TAP))
- H2-T23 (histocompatibility 2, T region locus 23)
- H2-M10.4 (histocompatibility 2, M region locus 10.4)
- H2-Q10 (histocompatibility 2, Q region locus 10)
- H2-Q7 (histocompatibility 2, Q region locus 7)
- H2-M3 (histocompatibility 2, M region locus 3)
- Pstpip1 (proline-serine-threonine phosphatase-interacting protein 1)
- H2-Q1 (histocompatibility 2, Q region locus 1)
- Cyp1a1 (cytochrome P450, family 1, subfamily a, polypeptide 1)
- H2-D1 (histocompatibility 2, D region locus 1)
- H2-M10.2 (histocompatibility 2, M region locus 10.2)
- H2-M10.1 (histocompatibility 2, M region locus 10.1)
- H2-Q2 (histocompatibility 2, Q region locus 2)
- Sod2 (superoxide dismutase 2, mitochondrial)
- H2-Q8 (histocompatibility 2, Q region locus 8)
- Tap2 (transporter 2, ATP-binding cassette, sub-family B (MDR/TAP))
- H2-Q4 (histocompatibility 2, Q region locus 4)

Identifier: DOID:813
Synonyms: Bacterial Arthritis; infectious arthritis; Suppurative Arthritis; viral arthritis
Parent terms: is a arthritis
Child terms with annotated genes: PAPA syndrome (1); reactive arthritis (20)
